Organism: Homo sapiens
Source: Gene Ontology annotations
Aspect: cellular component
Evidence codes: IEA electronic annotation

Genes annotated directly (1):
- RANBP2 (RAN binding protein 2): located in, IEA

GO term: cytoplasmic periphery of the nuclear pore complex
Cytoplasm situated in close proximity to a nuclear pore complex.
Identifier: GO:1990723
Parent terms: is a perinuclear region of cytoplasm
